Organism: Mus musculus
Source: Mouse Genome Informatics, Mammalian Phenotype annotations of single-gene genotypes

Genes whose perturbation gives this phenotype (2):
- Il7r (interleukin 7 receptor): Il7r<tm1Iku>/Il7r<tm1Iku> PMID:8692964
- Lat (linker for activation of T cells): Lat<tm3.1Mal>/Lat<tm3.1Mal> PMID:12970761; Lat<tm4.1Mal>/Lat<tm4.1Mal> PMID:12970761

Phenotype: absent mature gamma-delta T cells
absence of a mature T cell expressing an gamma-delta T cell receptor complex
Identifier: MP:0008355
Synonyms: absent mature gamma-delta T lymphocyte; absent mature gamma-delta T-cell; absent mature gamma-delta T-lymphocyte
Parent terms: is a decreased mature gamma-delta T cell number
